abnormal eclosion
Drosophila melanogaster, FlyBase phenotype annotations (phenotypic class, or the anatomical structure affected)

Phenotype that is any abnormality in eclosion (GO:0007562). 'eclosion' is defined as: 'The emergence of an adult insect from a pupa case.'

Identifier: FBcv:0000670
Synonyms: eclosion defective
Parent terms: is a phenotype
Child terms with annotated genes: abnormal eclosion rhythm (19)
Aspect: phenotypic class

Genes whose perturbation gives this phenotype (18):
- Npc1a (Niemann-Pick type C-1a): Npc1a<1> PMID:18579730
- for (foraging): for<0> PMID:33944658
- mtgo (miles to go): mtgo<e02963> (recessive) PMID:30539716
- shep (alan shepard): shep<BG00836> PMID:24931409
- Ype (Yippee): Ype<Chi-A> (male) PMID:35266526
- nAChRbeta1 (nicotinic Acetylcholine Receptor beta1): nAChRβ1<TG4> PMID:34849910; nAChRβ1<Δex3> PMID:34849910; nAChRβ1<Δex5> PMID:34849910
- rumi (rumi): rumi<Δ26> PMID:21771811
- egg (eggless): egg<1473> PMID:24485852
- spas (spastin): spas<5.75> PMID:20154342
- lark (lark): lark<1> (dominant) PMID:22653887
- CG18135 (uncharacterized protein): CG18135<MZ4CM3> PMID:38957808
- Chrac-14 (Chromatin accessibility complex 14kD protein): Chrac-14<KG01051> PMID:24703848
- Cyp4g1 (Cytochrome P450 4g1): Cyp4g1<Δ32> (male) PMID:38008364; Cyp4g1<Δ4> (male) PMID:38008364
- mnb (minibrain): mnb<3> PMID:7857639; mnb<1> PMID:7857639; mnb<4> PMID:7857639; 1 more
- wiser (wings scalloped-eyes rough): wiser<ts1> (temperature conditional) PMID:18536996
- Raf (Raf oncogene): Raf<E1> (heat sensitive) PMID:7981041
- p23 (p23): cPges<KO> (recessive) PMID:40344083
- C3G (C3G guanyl-nucleotide exchange factor): C3G<MS> PMID:20209136

Further genes annotated to more specific terms (19):
psi3, cry, Pdf, rg, CkIIbeta, CCAP, Clk, dco, per, mt:ATPase6, path, Ptth, oc, gwl, psi2, cyc, eya, Fmr1, Rheb
